Relations of Homo sapiens ALK in MSigDB transcription factor motif sets, through Pathway Commons

ALK has its expression controlled by FOXN1; GATA4; HOXA4; MYOD1; NF1; POU2F1; REPIN1; SP1; TCF12; TFAP4; VSX1.